Set: amino acid transmembrane transport (GO:0003333)
Species: Caenorhabditis elegans
Database: WormEnrichr library GO Biological Process AutoRIF Predicted zscore
Set type: genes predicted for the term from their co-expression with genes already linked to it

Genes (200):
aat-5, abts-3, acy-1, acy-2, aex-3, aexr-3, amt-3, apt-9, arcp-1, arrd-17, avr-14, bam-2, C03H5.6, C06E7.2, C26D10.6, C29H12.6, cab-1, cah-2, cah-6, cal-4, camt-1, ccb-1, cdka-1, ceh-18, cest-19,
cha-1, ckr-2, clh-2, clip-1, cmk-1, cpna-5, dgk-5, DH11.5, dlk-1, dmsr-1, dmsr-8, dop-1, dop-2, dop-3, dop-5, drn-1, dyc-1, dyn-1, eat-4, egl-19, egl-2, egl-21, egl-8, exp-2, F10E7.9,
F19C6.3, F20D6.8, F21D12.3, F28E10.1, F32B5.7, F54E4.3, F54G2.1, flp-1, flp-9, frm-3, frm-8, gar-1, gar-2, gar-3, gbb-1, gbb-2, glc-3, glr-5, gnrr-4, gpa-7, gpcp-1, H01G02.3, H10E21.5, H11E01.3, hif-1,
ida-1, ilcr-1, inx-1, jip-1, jnk-1, jph-1, K02F2.5, K05F1.6, kcc-2, kcnl-1, kin-1, kin-2, kin-29, klp-4, klu-1, kvs-3, lec-3, lev-10, lgc-39, lgc-56, lgc-58, lge-1, lim-9, M117.1, madd-4,
marc-5, mec-1, mec-2, mfsd-6, mpz-1, nca-2, ncx-4, nep-11, nep-21, nep-26, nfki-1, nhr-1, nlp-14, nlp-8, npr-16, npr-2, npr-3, npr-7, nrsn-1, nrx-1, nssp-60, nssp-70, pde-1, pde-4, pdf-1,
pdfr-1, pghm-1, pitp-1, plc-1, pll-1, prhg-1, ptl-1, qui-1, rab-3, rbf-1, rgs-6, rhgf-1, rimb-1, rpy-1, sad-1, saeg-1, sbt-1, seb-3, sem-4, shk-1, shl-1, sipa-1, slo-1, slo-2, snf-11,
sng-1, snt-1, snt-4, sol-1, srsy-2, sue-1, sul-2, syd-1, T06F4.1, T12A7.2, T13H5.1, T28D6.4, T28D6.5, tag-180, tax-6, tbc-16, tom-1, tpa-1, tpan-1, trk-1, trp-2, twk-17, twk-43, tyra-3, ubc-17,
unc-1, unc-10, unc-103, unc-104, unc-13, unc-14, unc-17, unc-18, unc-2, unc-25, unc-36, unc-41, unc-43, unc-58, unc-7, unc-77, unc-79, unc-80, unc-9, VM106R.1, W05H12.1, Y106G6G.2, Y73F8A.5, ZC581.9, ZK265.7
